Lewy body dementia
Homo sapiens, GenCC gene-disease validity submissions

Identifier: MONDO:0007488

Genes (2):
- SNCA (synuclein alpha): strong (autosomal dominant, Genomics England PanelApp); strong (autosomal dominant, Labcorp Genetics (formerly Invitae)) PMID:2171555 PMID:9197268
- SNCB (synuclein beta): limited (autosomal dominant, Ambry Genetics); moderate (unknown, Genomics England PanelApp)
